Persistent hyperinsulinemic hypoglycemia of infancy
Homo sapiens, Enrichr library Rare Diseases AutoRIF Gene Lists

Set type: genes associated with a disease
Resource: https://amp.pharm.mssm.edu/geneshot/

Genes (177):
ABCC12 ACACB CYP11B1 HADH HNF1A SLC16A1 CHD7 PDX1 PHPT1 DST SLC37A3 ABCC6 TYR IGFBP3 NKX2-2 AGA SMARCA2 GK GAMT SKIL SEL1L PAX8 HAL SSTR2 HNF1B
ZNF143 CACNA1D INSR KCNJ5 CA2 SIRT4 KCNJ8 PHOX2B CDK6 GAL SLC2A2 ABCC11 REG3A MCU CAST SRI GALK1 BAD SMS SCN8A ABCC2 INS HNF4A SIRT5 TGFB1
GLUD1 PAX4 KCNT2 GLA PRL OTC IGFBP1 GFAP MAFA IGF1R RPA2 JUND FH MKI67 POLE RYR3 GCK TLR4 KCNJ10 NAGS ABCC8 PYY KCNJ1 GIP BID
TRPC4 USH1C ARID1B IAPP IHH SPR MAF PMM2 SLC6A8 SHBG NSD1 CLDN19 KCNH6 AGT TNN CDKAL1 ABCC9 CFTR KDM6A SKP2 HSD17B10 SMAD3 BAX SRM FANCD2
MARCO TLL1 CDKN1C ALG3 BIRC5 HBA1 GCKR MSTN AMH ABCC1 SAR1A TRPC5 IGF1 HAO1 CDKN1B MTOR HK1 KRIT1 ADIPOQ NOS2 IGF2 PGM1 UCP2 ABCG1 MSN
CAMK2D KIT TGFBR3 SLC37A1 CYP17A1 SHH POMC MEN1 NEUROD1 TRPV3 CACNA1A ME2 SOST PGD CLDN16 ARX NOTCH2 KY GHR DNA2 ANG CHUK CHGA CHAT PIK3R3
GLP1R GEM PNP CSMD1 HP AKT2 SYP FOXA2 GNAS PDE4C SULF1 TNF CASR AGPAT2 TCF7L2 KMT2D NES DPP4 KCNJ11 GLI2 ABCC5 ADORA1 KRAS LAT TGFB2
TLE5 HRAS
